Organism: Macaca mulatta
Source: Gene Ontology annotations
Aspect: biological process
Evidence codes: IEA electronic annotation

Genes annotated directly: involved in, IEA (4):
IFNAR1 IFNLR1 OPN3 PRELID1

Further genes annotated to more specific terms (4):
- VCP (valosin containing protein)
- ISCU (iron-sulfur cluster assembly enzyme)
- PARK7 (Parkinsonism associated deglycase)
- SIRT3 (sirtuin 3)

GO term: positive regulation of cellular respiration
Any process that activates or increases the frequency, rate or extent of cellular respiration.
Identifier: GO:1901857
Synonyms: activation of oxidative metabolic process; activation of oxidative metabolism; positive regulation of oxidative metabolic process; positive regulation of oxidative metabolism; up regulation of cellular respiration; up regulation of oxidative metabolic process
Parent terms: is a positive regulation of metabolic process; is a regulation of cellular respiration
Regulates: positively regulates cellular respiration
Child terms with annotated genes: positive regulation of mitochondrial electron transport, NADH to ubiquinone (2); positive regulation of oxidative phosphorylation (2)
